Organism: Homo sapiens
Source: TargetScan Human 7.2
Method: predicted from conserved seed matches in 3' UTRs; 8mer sites are usually the strongest, then 7mer-m8 and 7mer-A1

Predicted targets whose best site is 7mer-a1 (413):
CDH8, PRKAA1, IKZF4, TANC2, ENAH, ZC3H11A, KCNA1, ZNF770, SCAMP1, SGK3, TGIF2, C8orf44-SGK3, PDS5B, KCNN3, FLRT3, PIK3CB, YLPM1, PTPN4, APLP2, HDGFL3, SIX4, FZD4, SH3PXD2A, APP, RNF44,
NSD3, ITGB8, PHLDA1, PUM2, RAP1B, FILIP1L, KCNK12, ATXN1, PTGS2, TBC1D12, CDC42EP3, FBXW7, TIMM8A, SOX6, SHISA6, ARRDC3, OTUD4, FAM168A, CREBZF, PPFIA4, ZFHX3, PDE7A, BTBD3, BCL9, MTCL1,
ZBTB7C, MRGBP, CXXC5, CEBPA, RCN2, TSPAN5, ATP1B1, ARHGAP18, LRATD1, TGIF1, TET3, ATP8A1, TANC1, ATF7IP, DLGAP3, H2AZ2, DSTYK, PPARGC1B, DACT3, PAPOLG, LANCL3, LMO3, PHF20L1, ETV1, ATXN1L,
SOCS2, ERBB4, KIF2A, GABRB2, ESCO1, ATP2C1, NRK, GOLGA4, CDK8, TMF1, TBC1D14, SYNGAP1, LCOR, GET4, INO80D, MGRN1, MMP15, IPO8, FOXP1, ANKRD11, SESN3, GDE1, PLPPR5, EMP1, AGFG1,
ZNRF2, KRT222, CAMK2D, TNIK, ANKRD17, ATG4D, POU2F1, STX7, C6orf62, PRKCE, LZIC, TOGARAM1, IFFO2, SEL1L, DOCK3, BLOC1S5, KBTBD2, HAPLN1, HEG1, CTDSPL2, CPEB1, ACVR2B, GRAMD4, ZNF746, ADRB1,
GRSF1, HDAC9, DIP2B, RAP2C, REV3L, MIGA1, TMEM161B, TNKS2, AMMECR1, KAT6B, GPR85, CRISPLD1, MORC3, SIM1, TM9SF3, DLC1, NPNT, RAP2B, MORN4, PPP2R5E, DENND5B, RALBP1, SNN, UGGT1, REV1,
FRYL, DDHD1, ZNF638, EMSY, VEZT, GSK3B, SULT4A1, PBRM1, RNF139, KLF12, SPATA2, NLK, EFNA5, OSBPL1A, CDH5, HEY2, KDM3A, AJAP1, SPRY3, ECE1, RAB1A, ANK3, RNF38, DIPK2A, TSPAN12,
ZMYM2, NDRG4, CTBP2, KAT7, NUFIP2, NR1D2, PIEZO1, THOC2, UBE2F, VLDLR, AFDN, ELFN2, SESTD1, PPFIA1, JDP2, HSPE1-MOB4, FLI1, PSD2, MAP3K9, PCDH7, USP38, PTPN5, DCAF7, DLG5, UBE2A,
KATNIP, IGF2R, NEUROD1, SPRED1, TECTA, DRP2, PURB, ZNF654, MYCN, CAMSAP2, SH2B3, MLEC, IPO7, ASAP1, TCF4, ZSWIM6, RAB5A, MAP3K4, TGFA, HIPK2, UHMK1, NKRF, GID4, ELF5, MTMR12,
ZBTB5, TAL1, PHF3, NCOA2, BICD2, NAA30, PAX5, PEX7, RAB4A, HNRNPAB, JAKMIP2, FOS, STC1, LMTK2, CHIC2, RSPO2, JAKMIP3, SRGAP1, STMN1, ANKRD50, CUL4B, PIP5K1C, ERO1A, BRSK2, MOB4,
PCDH10, DUSP1, TOP1, BMAL2, RAB39B, ASH1L, KIT, STAT6, RNF111, FKBP7, KDM3B, DPP10, SETD3, TDG, PHACTR2, TBX18, BCL11B, CDYL, CXXC4, LRRC1, ADAMTS17, PBX3, FLRT2, MTMR2, ITGA8,
TENT5A, RASA1, TES, NFIB, ANKS1A, USP46, ARID4B, SWAP70, NR5A2, SLC19A2, KDM6A, KCNH7, MAGI2, RALGPS1, KLF6, ITCH, ZNF469, SLC4A4, DNAAF9, SV2C, PYGO1, EBF2, TNRC6B, FIGN, MET,
NEK7, BICRA, TAB2, PAPPA2, NOVA1, JAK2, FAT3, AC068987.1, TP53INP1, NANOS1, SGMS2, SIK2, ARAP2, CAV3, LONRF3, RALGPS2, SMARCA4, ELN, LSM14B, FAM222A, ADAMTSL3, PTBP3, MBTPS2, VCAN, ABHD17C,
ARHGEF3, PRRC2C, EZH2, TENM3, BEGAIN, ADGRL2, MEF2D, GNAI3, KCTD12, STRN3, MAGI3, SLC1A1, BCL2L11, PTCH1, RASD2, NOG, CREB1, DNMT3A, SOX11, DCBLD2, ZNF618, HIVEP3, NSD1, TMCC1, DR1,
CUL3, APC, TRIM24, AGO3, KIN, SASH1, ATRX, LRRN1, SUMO3, TNRC18, GALNT1, MTSS2, TMED5, KDM6B, ZNF24, RXRB, RBM25, NACC1, BCL9L, KHDRBS2, DIP2C, MARCHF7, ZFAND3, EPN2, TSHZ3,
TMEM65, EMP2, HTRA3, TULP4, ADCYAP1, HIPK3, BEAN1, AEBP2, ABHD17B, PHF6, ATP1B2, MAPK1, NID2, FOXF1, MGAT4A, ELOC, MYB, MON2, HELZ, ROBO2, PANK3, EFNB2, RANBP9, USP47, CBFA2T2,
PPP2R2A, STOX2, OTUD3, ATAD2B, PROX1, RREB1, GJA1, GCLC, KPNA3, AGPAT3, TSPAN3, ZDHHC21, MARK1

Predicted targets whose best site is 7mer-m8 (278):
ACBD5, ACSL4, ADAMTS15, AFAP1, AFF4, AGRN, AHCY, AHDC1, AKAP2, AKIRIN1, ALCAM, ALS2, ANK2, ANKRD12, ANKRD52, ARFGEF1, BAZ2B, BCL2L2-PABPN1, BEND3, BET1, BEX3, BHLHE41, BICC1, BICRAL, BRPF3,
BRWD3, BZW1, C19orf81, C2CD2, C5orf24, CACNA2D1, CADM1, CALB1, CAMKK2, CAND1, CAPZA1, CASK, CCDC144A, CCNE2, CCNK, CDH11, CDH2, CDR2, CELF2, CEP135, CFL2, CHN2, CHTOP, CITED2, CNN3,
COL11A1, COL8A1, COPS2, CPEB2, CPEB3, CPNE2, CRTC1, CYTH3, DAZ1, DAZ2, DAZ3, DAZ4, DAZL, DCLRE1C, DENND2B, DOK4, DPYSL5, DTNA, DYRK1A, EDA, EDAR, EGFR, ELAVL2, ELL2, EPB41,
EPHA7, EPS8, ESRRG, FAM193B, FAXC, FGF16, FOSB, FOXG1, FOXN4, FOXO1, FUBP3, GAB1, GABPA, GLG1, GMEB2, GMFB, GPM6B, GPR158, GPR174, GRM5, GSPT1, GSPT2, GTF2A1, HAT1, HGF,
HLTF, HMGN2, HMGN3, HNRNPC, HOXA10, HS3ST3B1, HSF2, IMPACT, INSYN2A, IRS1, ITGB6, ITPRIPL1, ITSN2, KATNBL1, KBTBD8, KCNJ6, KCNMB2, KCTD10, KDM7A, KHDRBS3, KIAA0232, KLHL23, KMT2E, KPNA1, KPNA6,
KSR1, LGR4, LHX2, LIFR, LSAMP, LSM14A, LUZP6, LYSMD3, MAML3, MAP1B, MAP3K8, MARCKS, MATN2, MBTD1, MDM4, MEIS1, MIER3, MMGT1, MRPS14, MSI1, MTPN, MUC19, MYEF2, MYT1, NCOA7,
NCS1, NEDD4, NET1, NEURL1B, NFIA, NLN, NOCT, NOL4, NOL7, NR3C1, ONECUT2, OTUD7A, PABPC1L2B, PABPN1, PAG1, PALM2, PALM2AKAP2, PAPPA, PAX3, PDCD4, PDCL, PDE3B, PDE7B, PIP4P2, PJA2,
PKIA, PLAG1, PLD5, PLEKHG3, PMAIP1, PODXL, PPP1CC, PRR11, PSKH1, PTEN, PTGFRN, PTP4A1, PUM1, QSER1, RAB18, RAB2A, RAB30, RAD54L2, RAPGEF2, RARB, RASEF, RBM12, RBM15B, RBM24, RC3H1,
RGMB, RGS16, RHPN2, RNPC3, ROCK2, RORB, RPA1, RPGRIP1L, SAMD12, SEMA6D, SENP7, SEPHS1, SETD5, SFRP1, SH3GLB1, SHH, SIN3A, SINHCAF, SLC30A7, SLC6A17, SLC7A11, SLC8A1, SLITRK2, SMAD5, SMARCA5,
SMPD3, SOCS5, SORCS3, SOS1, SRC, SREK1, ST6GALNAC3, STAC, STAG1, STAM, STAU1, STRN, SUCLA2, SYAP1, SYNRG, SYT14, TCF21, TCFL5, TFRC, TGFBR2, THBS1, TMBIM6, TMEM163, TNC, TNPO1,
TOP2A, TOX, TSPAN6, TTC33, UBE2D3, UBE2G1, UNC80, USP32, USP54, USP6, VWC2L, WDFY2, WTAP, XKR6, ZBTB20, ZBTB37, ZCCHC14, ZDHHC17, ZFAND4, ZFHX4, ZNF292, ZNF362, ZNF462, ZNF574, ZNF777,
ZNF800, ZNRF3, ZZZ3

Predicted targets whose best site is 8mer (356):
ABCA1, ABI2, ACBD3, ADAMTS3, ADAMTS5, AL162407.1, ALDH1A3, ANGPTL3, ANKRD28, ANO1, ANTXR2, APPBP2, ARHGAP26, ARID1A, ARID2, ARID5B, ARL4C, ARPP21, ATP2B1, ATP2B2, ATP5MC2, AXIN2, BACH2, BBC3, BBX,
BCL6, BCLAF3, BMPR1A, BMPR1B, BNC2, BRCC3, BRPF1, BTAF1, C19orf73, CACNB2, CAPN7, CASTOR2, CAV2, CBLL1, CBX4, CCDC186, CCDC85A, CCDC88A, CCNG2, CCNT2, CDC73, CDH20, CDK19, CDS2, CDV3,
CEP170, CEP43, CEP55, CGGBP1, CILK1, CLMP, CNOT1, CNTN3, COL5A2, COX7C, CREBRF, CRK, CSNK1A1, CSRNP2, CUL5, CYP24A1, CYP27C1, DAZAP2, DCTN2, DGCR2, DMD, DNAJC2, DNAJC6, DOK6, DPP8,
DST, DVL1, DYRK2, E2F3, E2F8, EBF1, EFCAB14, EIF4G2, EIF5, ELP4, EPHA5, ERN1, ETS1, FAM199X, FAM222B, FAM76B, FAT4, FBN1, FBN2, FBXL3, FBXO32, FBXW11, FGD6, FGF7, FMN2,
FMR1, FN1, FNDC3A, FRS2, FST, GABBR2, GABRA1, GATA3, GBE1, GDF10, GK5, GLCCI1, GLI2, GNA13, GNAL, GOLGA7, GPR183, GPRIN3, GRID2, GRIK2, GRIK3, HMGCR, HNRNPF, HNRNPU, HOXA7,
HYCC2, IDH2, IGIP, IMPA1, ITGA6, ITPR1, JPH1, KAT6A, KCMF1, KCNC4, KCND3, KCNJ8, KIAA1217, KIAA1549L, KIF14, KIF3A, KITLG, KLF3, KLF8, KLF9, KPNA2, LARP4B, LBR, LDLRAD4, LHX1,
LIMCH1, LNPEP, LRRTM2, MAFK, MAP3K2, MAP7D1, MAPK6, MARCHF3, MBNL1, MBNL2, MBNL3, MCF2L, MED12L, MED13, MED14, MEF2A, MEGF9, MEIS2, MFSD6, MINAR1, MITF, MRTFB, MSI2, MSX1, MTX3,
MYBL1, MYH10, MYO1E, NACC2, NAV3, NCKAP1, NDFIP1, NETO2, NFE2L2, NHLRC2, NPTX1, NR2F2, NR6A1, NT5DC1, NUDCD1, NUDT11, NUP62CL, NYAP2, OGFRL1, PAFAH1B1, PAK5, PANK1, PAX8, PCDH18, PCSK5,
PDE4A, PDE4D, PEDS1, PEDS1-UBE2V1, PFDN6, PGGT1B, PGRMC2, PHTF2, PIK3C2A, PIM1, PKNOX1, PLA2G4A, PLAT, PLEKHG1, PLXNC1, PMM2, PNRC1, POU3F1, PPP1R16B, PPP2R2D, PPP3R1, PPP4R1, PPP4R1L, PPTC7, PRDM16,
PRICKLE1, PRKD3, PRRX1, PTHLH, PTPN9, PTPRJ, PURA, QKI, RAB11FIP1, RAP1A, RASGRF1, RFX3, RGL1, RGMA, RGS17, RIN2, RNF125, ROCK1, RORA, RPP40, RRAGD, RUNX1, SALL1, SAP30L, SCN1A,
SCN2A, SCN8A, SEC24A, SELENOT, SEMA6A, SHANK2, SKIL, SLC12A2, SLC20A2, SLC23A2, SLC25A21, SLC35A3, SLC45A3, SLC4A10, SLITRK4, SMAD1, SNAP91, SNTB2, SOAT1, SOBP, SOCS6, SOCS7, SON, SOX1, SP4,
SPIRE1, SPOPL, SRSF10, SS18, SSX2IP, ST18, STARD8, STIL, SYNCRIP, SYT11, TAOK1, TBC1D19, TBL1XR1, TBX1, TEK, TENM1, TENT4B, TET2, TFAP4, THAP1, TIGAR, TJP1, TMEM165, TMTC3, TNFSF11,
TNRC6A, TNS3, TP53INP2, TPD52, TRDMT1, TRIB1, TRIM44, TRIM71, TRIO, TSC22D2, TSHZ2, TTN, UBE2D1, UBE2D2, UBE2V1, UBN2, UBR1, UBR3, UCK2, USP31, USP42, USP6NL, USP9X, VANGL1, VKORC1L1,
VPS35, VPS4B, WASHC4, WDFY3, WEE1, WNK3, XYLT1, YTHDF3, YWHAG, ZBED4, ZBTB18, ZBTB21, ZBTB34, ZBTB38, ZBTB7A, ZC2HC1A, ZC3H12A, ZC3H12C, ZC3H6, ZCCHC2, ZEB1, ZEB2, ZFP36L2, ZFX, ZNF148,
ZNF207, ZNF366, ZNF367, ZNF507, ZNF532, ZNF704

microRNA family: miR-144-3p
